Organism: Homo sapiens
Source: DSigDB
Evidence: text mining of abstracts

Genes named with it (1):
- MINDY3 (MINDY lysine 48 deubiquitinase 3): PMID 21673129, 23430679, 20868340, 24090602, 20445126, 23987393

Compound: Brinzolamide
